# DCN

Organism: Homo sapiens
Source: miEAA, NPInter mature

microRNAs (63):
- hsa-miR-103b
- hsa-miR-1202
- hsa-miR-1226-3p
- hsa-miR-1228-3p
- hsa-miR-1277-3p
- hsa-miR-1278
- hsa-miR-1305
- hsa-miR-154-3p
- hsa-miR-181a-3p
- hsa-miR-181b-5p
- hsa-miR-181c-3p
- hsa-miR-181d-5p
- hsa-miR-214-3p
- hsa-miR-219a-1-3p
- hsa-miR-224-3p
- hsa-miR-2278
- hsa-miR-2355-5p
- hsa-miR-26b-3p
- hsa-miR-27a-3p
- hsa-miR-298
- hsa-miR-30c-2-3p
- hsa-miR-3119
- hsa-miR-3123
- hsa-miR-3158-3p
- hsa-miR-3163
- hsa-miR-3165
- hsa-miR-3188
- hsa-miR-323a-3p
- hsa-miR-335-3p
- hsa-miR-342-3p
- hsa-miR-369-3p
- hsa-miR-373-3p
- hsa-miR-376c-3p
- hsa-miR-377-3p
- hsa-miR-425-3p
- hsa-miR-4251
- hsa-miR-4262
- hsa-miR-4282
- hsa-miR-4293
- hsa-miR-4315
- hsa-miR-432-3p
- hsa-miR-466
- hsa-miR-485-3p
- hsa-miR-489-3p
- hsa-miR-491-3p
- hsa-miR-526b-3p
- hsa-miR-541-3p
- hsa-miR-545-3p
- hsa-miR-548c-3p
- hsa-miR-548u
- hsa-miR-556-3p
- hsa-miR-571
- hsa-miR-573
- hsa-miR-580-3p
- hsa-miR-590-3p
- hsa-miR-596
- hsa-miR-599
- hsa-miR-607
- hsa-miR-628-3p
- hsa-miR-640
- hsa-miR-654-3p
- hsa-miR-655-3p
- hsa-miR-770-5p
